Organism: Homo sapiens
Source: miEAA, Published Diseases mature

microRNAs (209):
hsa-miR-548ar-5p, hsa-miR-4755-5p, hsa-miR-1234-3p, hsa-miR-6803-3p, hsa-miR-190a-5p, hsa-miR-548ae-5p, hsa-miR-6837-3p, hsa-miR-1910-5p, hsa-miR-6754-3p, hsa-miR-1468-5p, hsa-miR-30b-5p, hsa-miR-505-5p, hsa-miR-4326, hsa-miR-548au-5p, hsa-miR-223-3p, hsa-miR-642a-5p, hsa-miR-30c-5p, hsa-miR-561-5p, hsa-miR-548d-5p, hsa-miR-7855-5p, hsa-miR-548o-5p, hsa-miR-625-5p, hsa-miR-17-3p, hsa-miR-10b-5p, hsa-miR-6513-3p,
hsa-miR-340-5p, hsa-miR-378d, hsa-miR-3200-3p, hsa-miR-340-3p, hsa-miR-338-3p, hsa-let-7a-5p, hsa-miR-6818-3p, hsa-miR-126-5p, hsa-miR-148b-5p, hsa-miR-29b-3p, hsa-miR-548f-5p, hsa-miR-30a-3p, hsa-miR-28-3p, hsa-miR-30d-5p, hsa-miR-4659a-3p, hsa-miR-199b-3p, hsa-miR-378g, hsa-miR-6807-3p, hsa-miR-1294, hsa-miR-5001-3p, hsa-miR-301a-3p, hsa-miR-215-5p, hsa-miR-130b-5p, hsa-miR-628-3p, hsa-miR-6505-3p,
hsa-miR-345-5p, hsa-miR-1301-3p, hsa-miR-1273c, hsa-miR-15a-5p, hsa-miR-3158-3p, hsa-miR-548c-5p, hsa-miR-324-5p, hsa-miR-6842-3p, hsa-miR-146b-5p, hsa-let-7f-5p, hsa-miR-943, hsa-miR-550a-5p, hsa-miR-29a-3p, hsa-miR-6783-3p, hsa-miR-941, hsa-miR-3605-3p, hsa-miR-610, hsa-miR-659-5p, hsa-miR-2110, hsa-miR-874-3p, hsa-miR-3909, hsa-miR-186-5p, hsa-miR-361-5p, hsa-miR-660-5p, hsa-miR-504-5p,
hsa-miR-18a-3p, hsa-miR-10a-5p, hsa-miR-152-3p, hsa-miR-101-3p, hsa-miR-664b-3p, hsa-miR-548am-5p, hsa-miR-7848-3p, hsa-miR-139-5p, hsa-miR-1908-3p, hsa-miR-618, hsa-miR-103a-2-5p, hsa-miR-328-3p, hsa-miR-339-3p, hsa-miR-3143, hsa-miR-29c-5p, hsa-miR-199a-3p, hsa-miR-624-5p, hsa-miR-4512, hsa-miR-487b-3p, hsa-miR-3074-5p, hsa-miR-15b-3p, hsa-miR-144-5p, hsa-miR-1285-5p, hsa-miR-29c-3p, hsa-miR-330-5p,
hsa-miR-107, hsa-miR-548x-5p, hsa-miR-421, hsa-miR-323b-3p, hsa-miR-3615, hsa-miR-548ad-5p, hsa-miR-126-3p, hsa-miR-151a-3p, hsa-miR-371b-5p, hsa-let-7f-1-3p, hsa-miR-654-5p, hsa-miR-26b-5p, hsa-let-7c-5p, hsa-miR-937-3p, hsa-miR-6817-3p, hsa-miR-1260b, hsa-miR-98-5p, hsa-let-7d-3p, hsa-miR-4446-3p, hsa-miR-374a-5p, hsa-miR-6806-3p, hsa-miR-550a-3p, hsa-miR-374a-3p, hsa-let-7b-3p, hsa-miR-766-3p,
hsa-miR-1233-3p, hsa-miR-5010-3p, hsa-let-7g-5p, hsa-miR-548g-5p, hsa-miR-3173-5p, hsa-miR-93-3p, hsa-miR-148a-3p, hsa-miR-33b-5p, hsa-miR-548f-3p, hsa-miR-5690, hsa-miR-548h-5p, hsa-miR-363-3p, hsa-miR-144-3p, hsa-miR-532-5p, hsa-miR-6866-3p, hsa-miR-26b-3p, hsa-miR-3180-5p, hsa-miR-589-5p, hsa-miR-6735-3p, hsa-miR-143-3p, hsa-miR-589-3p, hsa-miR-30e-3p, hsa-miR-323a-3p, hsa-miR-550a-3-5p, hsa-miR-548k,
hsa-miR-548ay-5p, hsa-miR-454-3p, hsa-miR-4772-3p, hsa-miR-181a-2-3p, hsa-miR-548az-5p, hsa-miR-641, hsa-miR-505-3p, hsa-miR-1296-5p, hsa-miR-3150a-5p, hsa-miR-6859-3p, hsa-miR-4746-5p, hsa-miR-4435, hsa-miR-4454, hsa-miR-30a-5p, hsa-miR-584-3p, hsa-miR-6762-3p, hsa-miR-3157-3p, hsa-miR-4742-3p, hsa-miR-331-5p, hsa-miR-15b-5p, hsa-miR-7155-3p, hsa-miR-5701, hsa-miR-598-3p, hsa-miR-4661-5p, hsa-miR-4781-3p,
hsa-miR-26a-5p, hsa-miR-31-5p, hsa-let-7i-5p, hsa-miR-210-5p, hsa-miR-671-3p, hsa-miR-378a-5p, hsa-miR-425-5p, hsa-miR-758-3p, hsa-miR-128-3p, hsa-miR-378f, hsa-miR-5581-3p, hsa-miR-148a-5p, hsa-miR-148b-3p, hsa-miR-1180-3p, hsa-miR-106b-3p, hsa-miR-21-5p, hsa-miR-6868-3p, hsa-miR-5006-3p, hsa-let-7e-5p, hsa-miR-942-5p, hsa-miR-664a-3p, hsa-miR-576-5p, hsa-miR-3127-3p, hsa-miR-6797-3p, hsa-miR-548aj-5p,
hsa-miR-1303, hsa-miR-103a-3p, hsa-miR-548av-5p, hsa-miR-32-5p, hsa-miR-548e-3p, hsa-miR-423-3p, hsa-miR-362-3p, hsa-miR-1260a, hsa-miR-484

microRNA set: Alzheimer's Disease deregulated
